Organism: Homo sapiens
Source: Enrichr library Rare Diseases GeneRIF ARCHS4 Predictions
Set type: genes associated with a disease
Resource: https://www.ncbi.nlm.nih.gov/gene/about-generif

Genes (200):
MYO1C, GPC1, PLOD1, CDC50A, EHD2, SPSB1, PARVA, CTNNA1, HEG1, SEPTIN9, EXT2, COL5A1, SELENON, ENG, FLII, SBNO2, SH3PXD2A, NIBAN2, CKAP4, ADAM9, FKBP9, FAM20C, CD151, ADAMTS2, CCND1,
GANAB, TMBIM1, FBN1, DRAM1, RAB35, TGOLN2, TRAM2, RAB11FIP5, WDR1, GNG12, VASN, ARHGEF11, LRP10, TPM4, LAMB1, SHC1, MYOF, COPG1, COL1A1, VEGFC, PPARD, EXT1, ACTN4, EIF4G1, RCN3,
GRINA, OSMR, FKBP10, FLNA, NFE2L1, PIEZO1, CHPF2, COL6A3, SERPINH1, TRIO, NOMO1, SYDE1, SQSTM1, MVP, LOXL1, TAOK2, RRAS, AKT1S1, GNS, MGAT1, PALM2AKAP2, SNX33, FOSL2, EMILIN1, DAPK3,
COL4A2, PDCD1LG2, CD81, TSPAN4, PDGFRB, LMNA, BMP1, SLC12A4, RRBP1, YKT6, MOGS, P4HB, CAPNS1, COL12A1, SUPT6H, TFE3, NCOR2, LAMP1, PVR, ZDHHC5, CLIC4, MGAT4B, PLEKHM2, TGFBI, SLC4A2,
COL16A1, TNS3, UPF1, TBC1D2B, ABL1, EVC, CRTAP, SLC16A3, EFEMP2, INF2, PLXND1, SLC39A7, GPR107, ACTN1, LGALS1, PXDN, CHMP4B, GALNT2, MYO1E, INPPL1, TMEM214, GRN, NUCB1, MAPKAPK2, NAGLU,
LAMC1, MMP2, TIMP2, IGFBP4, TUBB6, ZC3H7B, ABCC1, LRP1, FSTL1, SLC39A13, SPHK1, CALR, NDST1, VIM, POFUT2, LRRC59, SEC24D, PLOD3, LASP1, KIRREL1, MMP14, ISY1-RAB43, SDF4, ANKRD52, UBE2Z,
TNIP1, CD248, FN1, CDC42BPB, TTYH3, RAB5C, FURIN, ITGB1, COL6A1, TMEM63B, CNOT12, LTBP2, FRMD6, SEC61A1, ADGRA2, SURF4, CAVIN1, SNX9, AKT1, MYH9, TMEM127, ITGB5, NT5E, ANXA5, CRIM1,
MYO9B, TMEM184B, TLN1, LOXL2, ATP13A3, MXRA8, PXDC1, MICAL2, PLXNB2, TPD52L2, COL6A2, MARVELD1, PKM, SCAF1, CAPN2, SZRD1, GAS6, HDLBP, LAMB2, LOX, SCARF2, CLPTM1, TRIP10, ECE1, MRC2

Gene set: Fibrosarcoma
